Organism: Drosophila melanogaster
Source: FlyBase phenotype annotations (phenotypic class, or the anatomical structure affected)

Genes whose perturbation gives this phenotype (2):
- insc (inscuteable): insc<8> PMID:9428422
- numb (numb): numb<1> PMID:9428422; numb<1> PMID:9716535

Phenotype: abdominal 1 lateral adult muscle precursor cell
Any abdominal lateral adult muscle precursor cell (FBbt:00003243) that is part of some abdominal segment 1 (FBbt:00000022).
Identifier: FBbt:00003244
Synonyms: lateral adult muscle precursor cluster abdominal 1
Parent terms: is a abdominal lateral adult muscle precursor cell; part of abdominal segment 1
